GO term: negative regulation of osteoblast differentiation
Species: Macaca mulatta
Database: Gene Ontology annotations
Description: Any process that stops, prevents, or reduces the frequency, rate or extent of osteoblast differentiation.
Identifier: GO:0045668
Synonyms: down regulation of osteoblast differentiation; down-regulation of osteoblast differentiation; downregulation of osteoblast differentiation
Parent terms: is a negative regulation of cell differentiation; is a regulation of osteoblast differentiation
Regulates: negatively regulates osteoblast differentiation
Aspect: biological process
Evidence codes: IEA electronic annotation; ISS sequence or structural similarity

Genes annotated directly (2):
- SOX9 (SRY-box transcription factor 9): involved in, IEA; ISS
- GREM1 (gremlin 1, DAN family BMP antagonist): involved in, IEA; ISS

Genes annotated directly: involved in, IEA (26):
- CDK6 (cyclin dependent kinase 6)
- CHRD (chordin)
- DLK1 (delta like non-canonical Notch ligand 1)
- FGF23 (fibroblast growth factor 23)
- GSK3B (glycogen synthase kinase 3 beta)
- HDAC7 (histone deacetylase 7)
- IPO7 (importin 7)
- LIMD1 (LIM domain containing 1)
- LRP5 (LDL receptor related protein 5)
- NBR1 (NBR1 autophagy cargo receptor)
- NOCT (nocturnin)
- NOG (noggin)
- NOTCH1 (notch receptor 1)
- PTCH1 (patched 1)
- RANBP3L (RAN binding protein 3 like)
- RORB (RAR related orphan receptor B)
- SEMA4D (semaphorin 4D)
- SKI (SKI proto-oncogene)
- SMAD6 (SMAD family member 6)
- SMURF1 (SMAD specific E3 ubiquitin protein ligase 1)
- TMEM53 (transmembrane protein 53)
- TMEM64 (transmembrane protein 64)
- TNF (tumor necrosis factor)
- TNFAIP6 (TNF alpha induced protein 6)
- TWIST2 (twist family bHLH transcription factor 2)
- VEGFC (vascular endothelial growth factor C)
